RPS2 (Saccharomyces cerevisiae): relations recorded in curated interaction databases

RPS2 interacts with ADH1 (IntAct) [PMID 16284124]; CYC1 (IntAct) [PMID 16284124]; DSN1 (BioGRID) [PMID 21107429]; ENO1 (IntAct) [PMID 16284124]; ENO2 (IntAct) [PMID 16284124]; ESF1 (BioGRID) [PMID 15056729]; FPR1 (IntAct) [PMID 16284124]; LEU1 (IntAct) [PMID 16284124]; LSG1 (BioGRID) [PMID 12374754]; LTV1 (IntAct/BioGRID) [PMID 15611164, 25213169, 29155690]; MRT4 (BioGRID) [PMID 19789271]; NAB2 (BioGRID) [PMID 19840948]; NAF1 (BioGRID) [PMID 15798213]; NOC4 (BioGRID) [PMID 29361028]; OLA1 (IntAct) [PMID 16284124]; ORC1 (BioGRID) [PMID 20595233]; PAB1 (IntAct) [PMID 16284124]; PGK1 (IntAct) [PMID 16284124]; PRP19 (BioGRID) [PMID 11804584]; RPL13A (IntAct) [PMID 16284124]; RPL3 (IntAct) [PMID 15611164]; RPL5 (IntAct) [PMID 16284124]; RPN1 (IntAct/BioGRID) [PMID 16284124, 18757749]; RPN2 (IntAct) [PMID 16284124]; RPS27A (IntAct) [PMID 16284124].
RPS2 interacts with RPS3 (BioGRID) [PMID 22570489]; SEM1 (IntAct) [PMID 16284124]; SSA1 (IntAct) [PMID 16284124]; SSA2 (IntAct) [PMID 16284124]; TAL1 (IntAct) [PMID 16284124]; TIF1 (IntAct) [PMID 16284124]; TOM1 (BioGRID) [PMID 27552055]; URB1 (BioGRID) [PMID 15226434].
RPS2 is in a complex with RPS12 (IntAct) [PMID 14681455, 26565899, 26686636, 29155690]; RPS13 (IntAct) [PMID 14681455, 26565899, 26686636, 29155690]; RPS15 (IntAct) [PMID 14681455, 26565899, 26686636, 29155690]; RPS20 (IntAct) [PMID 14681455, 26565899, 26686636, 29155690]; RPS3 (IntAct) [PMID 14681455, 26565899, 26686636, 29155690]; RPS5 (IntAct) [PMID 14681455, 26565899, 26686636, 29155690].